GO term: negative regulation of p38MAPK cascade
Species: Candida parapsilosis CDC317
Database: Gene Ontology annotations
Description: Any process that stops, prevents or reduces the frequency, rate or extent of p38MAPK cascade.
Identifier: GO:1903753
Synonyms: down regulation of p38 cascade; down regulation of p38 MAPK cascade; down regulation of p38MAPK cascade; down-regulation of p38 cascade; down-regulation of p38 MAPK cascade; down-regulation of p38MAPK cascade
Parent terms: is a negative regulation of MAPK cascade; is a regulation of p38MAPK cascade
Regulates: negatively regulates p38MAPK cascade
Aspect: biological process
Evidence codes: IEA electronic annotation

Genes annotated directly: acts upstream of or within, IEA (5):
- ASC1 (40S ribosomal protein RACK1)
- CPAR2_600900 (uncharacterized protein)
- PTC1 (type 2C protein phosphatase)
- PTC2 (type 2C protein phosphatase)
- PTP2 (tyrosine protein phosphatase)
